Phenotype: Transient global amnesia
Species: Homo sapiens
Database: Human Phenotype Ontology gene annotations
Description: A paroxysmal, transient loss of memory function with preservation of immediate recall and remote memory but with a severe impairment of memory for recent events and ability to retain new information.
Identifier: HP:0010534
Parent terms: is a Memory impairment

Genes with this phenotype in their diseases (22):
- AKT1 (AKT serine/threonine kinase 1): Meningioma (ORPHA:2495, very rare)
- BAP1 (BRCA1 associated deubiquitinase 1): Meningioma (ORPHA:2495, very rare)
- CTSH (cathepsin H): Narcolepsy type 1 (ORPHA:2073, very frequent)
- HCRT (hypocretin neuropeptide precursor): Narcolepsy type 1 (ORPHA:2073, very frequent)
- HLA-DQB1 (major histocompatibility complex, class II, DQ beta 1): Narcolepsy type 1 (ORPHA:2073, very frequent)
- HLA-DRB1 (major histocompatibility complex, class II, DR beta 1): Narcolepsy type 1 (ORPHA:2073, very frequent)
- MEN1 (menin 1): Insulinoma (ORPHA:97279, very frequent)
- MOG (myelin oligodendrocyte glycoprotein): Narcolepsy type 1 (ORPHA:2073, very frequent)
- NF2 (NF2, moesin-ezrin-radixin like (MERLIN) tumor suppressor): Meningioma (ORPHA:2495, very rare)
- P2RY11 (purinergic receptor P2Y11): Narcolepsy type 1 (ORPHA:2073, very frequent)
- PDGFB (platelet derived growth factor subunit B): Meningioma (ORPHA:2495, very rare)
- PIK3CA (phosphatidylinositol-4,5-bisphosphate 3-kinase catalytic subunit alpha): Meningioma (ORPHA:2495, very rare)
- SMARCB1 (SWI/SNF related BAF chromatin remodeling complex subunit B1): Meningioma (ORPHA:2495, very rare)
- SMARCE1 (SWI/SNF related BAF chromatin remodeling complex subunit E1): Meningioma (ORPHA:2495, very rare)
- SMO (smoothened, frizzled class receptor): Meningioma (ORPHA:2495, very rare)
- SUFU (SUFU negative regulator of hedgehog signaling): Meningioma (ORPHA:2495, very rare)
- TERT (telomerase reverse transcriptase): Meningioma (ORPHA:2495, very rare)
- TNFSF4 (TNF superfamily member 4): Narcolepsy type 1 (ORPHA:2073, very frequent)
- TRAF7 (TNF receptor associated factor 7): Meningioma (ORPHA:2495, very rare)
- TRANK1 (tetratricopeptide repeat and ankyrin repeat containing 1): Kleine-Levin syndrome (ORPHA:33543, frequent)
- YY1 (YY1 transcription factor): Insulinoma (ORPHA:97279, very frequent)
- ZNF365 (zinc finger protein 365): Narcolepsy type 1 (ORPHA:2073, very frequent)
